Organism: Homo sapiens
Source: miEAA, miRPathDB Reactome mature

microRNAs (6):
hsa-miR-34a-5p, hsa-miR-155-3p, hsa-miR-133a-3p, hsa-miR-125a-5p, hsa-miR-125b-5p, hsa-miR-6894-5p

microRNA set: PLCG1 events in ERBB2 signaling
